# TFE3 (transcription factor binding to IGHM enhancer 3)

Organism: Homo sapiens
Source: ChEA3 tissue library, muscle
Content: genes co-expressed with the factor in samples of this tissue

Co-expressed genes (300):
EFEMP2, MGAT1, SLC39A13, TNFRSF1A, DAP, SHKBP1, BAX, GNAI2, TRAF7, HPS1, CLIP3, ZYX, SGSH, SCAMP4, GRINA, G6PD, SDF4, LRP10, MAN2B1, GRN, VAT1, TRIP6, TPD52L2, RAB5C, CYB5R3,
GNA12, RHBDF1, CD151, RRAS, MGAT4B, IKBKG, SLC35B2, ARHGDIA, SLC75A1, HDAC7, EHD2, ARSA, SYDE1, CD81, PIP5K1C, NADK, NUMBL, TMEM214, POFUT2, MAPK3, CD99, ABL1, RAB13, ECM1, ZC3H7B,
MAN2B2, MARVELD1, LOXL1, SLC10A3, PLBD2, TSPAN4, SLC35C1, RAB11FIP5, PI4K2A, GPR108, OTUD5, GAS2L1, TMEM256-PLSCR3, SH3GL1, UBE2Z, LTBR, KDELR1, HM13, NAGLU, PRAF2, SHISA5, RBCK1, PTMS, CORO1B, CLSTN1,
ZDHHC8, CNOT12, YIPF3, AP2A1, MAPK7, RHOG, CAPN5, TPP1, GNL1, SSH3, SNAPC2, LAMP1, GBA1, MXRA8, PPP1R18, RARG, PIGT, STAT6, GNB2, CDC42EP1, IDUA, RAB34, LMF2, CTSA, LDOC1,
TIMP2, SLC1A5, DCTD, RAB35, MMP17, SHC1, MINK1, TRADD, CERCAM, MED15, TAGLN2, TMEM115, CHPF2, SLC9A1, MMP24OS, BASP1, METRNL, COL6A2, TTC7A, ATF6B, CDR2L, CREB3L1, CHST14, SCAMP2, STXBP1,
CDC42EP2, GPR137, WIZ, PGLS, RELA, MYD88, SEC61A1, NCSTN, PPP1R12C, PCGF2, INF2, CANT1, RNPEP, MYO1C, GPR176, MTX1, SMPD1, SLC39A1, CRTAP, TMEM184B, EPS8L2, KCND1, ABC13-48559800H2.1, CSF1, RUSF1,
C17orf100, MOSPD3, COL6A1, TBC1D9B, RIN3, PEPD, ERGIC1, SLC38A10, TM9SF1, GALNS, CNN2, RNH1, EMP3, HEBP1, TMED9, HGSNAT, STX5, SRXN1, SNX33, CDIPT, NPR2, CACNB3, FKBP8, C11orf24, SORBS3,
BACE1, MBOAT7, NEK6, PCOLCE, KLF16, RIC8A, GJD3, RNF24, SLC38A12, PLD2, PRKCSH, SNX17, EML3, NCDN, STX10, NLGN2, PIK3R2, CNP, PPM1M, ARPC1B, CBLN3, IMPDH1, NAT9, B3GAT3, CYBC1,
NSMF, CALHM2, KLHL17, CERS2, BCL2L2, AP2M1, FAM174C, MRC2, VKORC1, MXD4, P3H3, MOB3A, APMAP, AIDA, SLC35H1, PML, CEP170B, CTTN, PMM1, PLOD3, RP11-989E6.13, SLC45A1, MYDGF, COTL1, NAB2,
LRRC8A, ELOVL1, EVA1B, TBC1D2B, CAPN1, RECK, B3GNT9, MMP2, GMPPA, NIBAN2, PLEKHO2, RGS19, SLC52A2, TGOLN2, TMEM54, BET1L, TRPV4, NDST1, WIPI2, TRMT61A, TMEM43, NRSN2, PIAS3, RP11-163O19.8, SFXN3,
ANKRD53, CORO2B, DGKQ, OSBPL5, PLXNB2, SH3PXD2B, RRBP1, HS1BP3, SIRPA, PSAP, MFSD12, GPR137B, TRAPPC14, GLIS2, ABHD4, BMP1, SDC4, FGFR1, SEPTIN9, CHMP1A, P4HB, PLPPR2, SLC39A7, MAN1B1, ARHGAP23,
AP5Z1, SLC2A10, TRIOBP, RASSF1, NUCB1, NFE2L2, RNF26, RPS6KA4, ZDHHC1, CFAP184, ATP6AP2, AP3S1, TRAM2, MUC1, TCIRG1, TUBG2, PHETA2, MTX1LP, TRIM8, CLEC11A, UBE2I, IP6K1, SLC29A3, PRR13, ETHE1
